Hyperpotassemia And Hypertension, Familial
Homo sapiens, Harmonizome dataset DisGeNET Gene-Disease Associations

Link: https://www.disgenet.org/browser/0/1/0/C2713447
Set type: disease
Association: gene-disease associations curated from genetic association studies
Measurement: genetic association by data aggregation from genome-wide association and other genetic association studies

Genes (9):
GNAS, KLHL3, NR3C2, SCNN1A, SCNN1B, SCNN1G, STX16, WNK1, WNK4
